Organism: Homo sapiens
Source: Harmonizome dataset DGIdb Drug Targets 2026
Set type: drug
Association: protein-drug associations by data aggregation and curation
Measurement: association by data aggregation

Genes (16):
GABRQ, GABRG1, GABRE, GABRD, GABRB3, GABRB1, GABRG2, GABRP, GABRB2, GABRG3, GABRA4, GABRA6, GABRA3, GABRA5, GABRA2, GABRA1

Gene set: BUTABARBITAL SODIUM
Link: https://dgidb.org/results?searchType=drug&searchTerms=BUTABARBITAL SODIUM
